GAD Gene-Disease Associations
Organism: Homo sapiens
Source: Harmonizome
Gene-disease associations curated from genetic association studies

cervical neoplasm; mouth neoplasms; uterine cervical neoplasms: TP53
  disease cluster belonging to disease group cancer (Genetic Association Database)
polycythemia vera; thrombocythemia, essential; thrombocythemia, hemorrhagic: JAK2, MPL
  disease cluster belonging to disease group unknown (Genetic Association Database)
fat free mass: IGF1
  disease cluster belonging to disease group metabolic (Genetic Association Database)
asthma; respiratory syncytial virus; juvenile arthritis: CXCL8
  disease cluster belonging to disease group immune (Genetic Association Database)
cardiovascular diseases; peripheral vascular diseases: IL10, IL6
  disease cluster belonging to disease group cardiovascular (Genetic Association Database)
crohn disease; crohn's disease; spondylitis: NOD2
  disease cluster belonging to disease group immune (Genetic Association Database)
arrhythmias, cardiac; death, sudden; long qt syndrome: NOS1AP
  disease cluster belonging to disease group cardiovascular (Genetic Association Database)
alcoholism; body weight: GABRA6
  disease cluster belonging to disease group chemdependency (Genetic Association Database)
diabetes mellitus type ii; diabetes mellitus, type 2; weight gain: PPARG
  disease cluster belonging to disease group metabolic (Genetic Association Database)
lymphoma, non-hodgkin; neoplasm invasiveness: IL10
  disease cluster belonging to disease group cancer (Genetic Association Database)
anemia, hemolytic: ITPA
cerebral malaria: CD36, IFNGR1, PECAM1, TNF
  A malaria that involves neurologic damage resulting from blockage of the blood vessels, caused due to the infection of the red blood cells by Plasmodium species. (Human Disease Ontology, DOID_14069)
drug-induced liver injury; liver diseases; tuberculosis, pulmonary: CYP2E1, NAT2
  disease cluster belonging to disease group unknown (Genetic Association Database)
pregnancy loss, recurrent; coagulation disorder: F13A1, SERPINE1
  disease cluster belonging to disease group reproduction (Genetic Association Database)
bone density but not spondylosis: WRN
  disease cluster belonging to disease group metabolic (Genetic Association Database)
epilepsy and mental retardation: PCDH19
  disease cluster belonging to disease group neurological (Genetic Association Database)
adenocarcinoma, papillary; lung neoplasms: BRAF, EGFR, KRAS
  disease cluster belonging to disease group cancer (Genetic Association Database)
breast neoplasms; mammary neoplasms; neoplasms: BRCA1, CTLA4, ESR1
  disease cluster belonging to disease group cancer (Genetic Association Database)
body weight; insulin resistance; overweight; polycystic ovary syndrome: CYP17A1
  disease cluster belonging to disease group metabolic (Genetic Association Database)
focal epithelial hyperplasia: HLA-DRB1
  A viral infectious disease that results_in infection located_in mouth, has_material_basis_in human papillomavirus (types 13 or 32), has_symptom papules or nodules in the oral cavity. (Human Disease Ontology, DOID_5362)
abruptio placentae; placenta abruptio; thrombophilia: F2, F5
  disease cluster belonging to disease group reproduction (Genetic Association Database)
methadone-related deaths: CYP2B6, OPRM1
  disease cluster belonging to disease group unknown (Genetic Association Database)
abnormalities, multiple; craniofacial abnormalities: PTEN
  disease cluster belonging to disease group developmental (Genetic Association Database)
atherosclerosis; hyperlipidemias; hypertension; optic neuropathy, ischemic; thrombophilia: HCG26P1, ACE, F2, F5, ITGB3, MTHFR
  disease cluster belonging to disease group unknown (Genetic Association Database)
colitis, collagenous;: NOD2
  disease cluster belonging to disease group unknown (Genetic Association Database)
hypertension; renal sodium handling: GCGR
  disease cluster belonging to disease group cardiovascular (Genetic Association Database)
bird fancier's lung: TNF
  An extrinsic allergic alveolitis which is caused by inhalation of antigens from avian excreta. The disease has_symptom abrupt onset of dyspnea, has_symptom cough, has_symptom malaise, and has_symptom fever, after exposure to antigen. (Human Disease Ontology, DOID_13891)
adenocarcinoma; gastritis, atrophic; helicobacter infections; stomach neoplasms: ERCC2, MLH1, MSH2, OGG1, TP53, XRCC1
  disease cluster belonging to disease group cancer (Genetic Association Database)
vinyl chloride exposure: KRAS
  disease cluster belonging to disease group other (Genetic Association Database)
primary myelofibrosis; thrombocythemia, essential; thrombocythemia, hemorrhagic: JAK2, MPL
  disease cluster belonging to disease group unknown (Genetic Association Database)
